# PMC9538974-JCB 202111137 TableS3.xlsx-AD16 EX527 Up Genes GO BP-Unnamed 127

Organism: Homo sapiens
Source: Enrichr library Rummagene signatures
Set type: gene sets mined from supplementary tables of open-access papers
Resource: https://rummagene.com/

Labelled up (17):
- ABCC3 (ATP binding cassette subfamily C member 3)
- ARHGAP20 (Rho GTPase activating protein 20)
- ATP8B1 (ATPase phospholipid transporting 8B1)
- CAMK1D (calcium/calmodulin dependent protein kinase ID)
- EIF2AK3 (eukaryotic translation initiation factor 2 alpha kinase 3)
- FARP1 (FERM, ARH/RhoGEF and pleckstrin domain protein 1)
- FBLIM1 (filamin binding LIM protein 1)
- FNIP1 (folliculin interacting protein 1)
- FZD7 (frizzled class receptor 7)
- INF2 (inverted formin 2)
- KIF3B (kinesin family member 3B)
- LRRC8A (leucine rich repeat containing 8 VRAC subunit A)
- MGAT5 (alpha-1,6-mannosylglycoprotein 6-beta-N-acetylglucosaminyltransferase)
- PKM (pyruvate kinase M1/2)
- SQSTM1 (sequestosome 1)
- STARD7 (StAR related lipid transfer domain containing 7)
- USO1 (USO1 vesicle transport factor)

Study: PMC9538974
